dicarboxylic acid metabolic process (GO:0043648)
Caenorhabditis elegans, WormEnrichr library GO Biological Process AutoRIF Predicted zscore

Set type: genes predicted for the term from their co-expression with genes already linked to it

Genes (200):
psme-4, wars-1, dagl-2, cyk-3, dgk-4, ubc-26, acl-8, C34B4.2, eelo-2, C32F10.8, iars-1, pigk-1, rme-8, Y65A5A.2, npp-12, mdt-17, hpo-11, uba-1, copa-1, top-3B, lec-1, cct-8, ipgm-1, kdin-1, xpd-1,
K02D10.1, W09D10.4, cct-6, ZK1320.9, Y54G11A.1, lis-1, gmps-1, rpn-1, nsun-2, vps-8, abcf-3, dhs-24, gsy-1, rps-4, vbh-1, ctps-1, eif-3.B, fkb-6, ptpn-22, C17H12.2, R31.2, dyci-1, acs-11, eat-6, rpl-4,
fln-1, tpi-1, F59E12.16, cdc-48.2, cand-1, hsp-90, Y39A1A.22, azin-1, T09F3.2, sly-1, gldi-2, uso-1, pde-2, rack-1, pipp-4P, cct-7, snx-3, pod-1, hum-1, tars-1, ztf-17, Y57A10A.31, Y54E2A.4, marc-6, sec-16A.1,
sti-1, nprt-1, K02F3.2, F44E7.4, tat-3, dock-11, slmp-1, trpp-11, R05D3.12, pph-5, nxf-1, pgm-1, clh-6, akap-1, gpi-1, mak-1, rle-1, mlst-8, lin-41, ogdh-1, adss-1, zyg-8, csr-1, cars-1, cogc-1,
mars-1, Y54E10A.11, prel-3, nuo-5, pad-1, ola-1, bris-1, Y59A8B.21, wrn-1, Y56A3A.16, qns-1, npp-9, Y71F9B.6, C01F1.6, hum-2, obr-4, chc-1, ubc-15, cul-3, pmr-1, acer-1, spl-3, cct-3, aco-2, T04A8.7,
hsp-110, adpr-1, pygl-1, bath-40, ntl-3, Y41D4A.4, acs-19, Y37E3.17, Y53F4B.18, B0546.3, cnt-1, mnk-1, Y41D4B.4, eif-3.I, egl-4, tbc-14, tkt-1, ubxn-3, nhl-2, ears-1, Y39A3CL.7, arp-1, aakg-1, T23H2.3, cyld-1,
sec-24.1, hsp-6, pitr-1, copb-1, dlst-1, M01F1.4, gpdh-3, kars-1, sec-23, alh-1, atp-1, gdh-1, pyc-1, rde-12, mma-1, hpo-27, tat-5, men-1, nte-1, ubr-1, rabx-5, hecd-1, rpn-2, Y70G10A.3, scav-2,
emb-8, T14B4.1, zyg-9, mtm-10, ilcr-2, tsg-101, imph-1, Y55B1AR.2, inpp-4B, pld-1, hsp-1, dpf-5, phkg-1, efr-3, micu-3, cdap-2, par-4, pod-2, Y71G10AR.4, ttc-7, dlat-1, unc-11, cept-2, C28H8.3, tag-77
